Organism: Homo sapiens
Source: Enrichr library Rummagene signatures
Set type: gene sets mined from supplementary tables of open-access papers
Resource: https://rummagene.com/

Labelled down (23):
- PDGFA (platelet derived growth factor subunit A)
- NAB1 (NGFI-A binding protein 1)
- SLC44A1 (solute carrier family 44 member 1)
- MAPRE2 (microtubule associated protein RP/EB family member 2)
- ELF3 (E74 like ETS transcription factor 3)
- CTBP1 (C-terminal binding protein 1)
- ST3GAL5 (ST3 beta-galactoside alpha-2,3-sialyltransferase 5)
- HOXA1 (homeobox A1)
- MAN1A1 (mannosidase alpha class 1A member 1)
- CD200 (CD200 molecule)
- OTUD3 (OTU deubiquitinase 3)
- ATG16L2 (autophagy related 16 like 2)
- CENPQ (centromere protein Q)
- ADORA2B (adenosine A2b receptor)
- ZNF703 (zinc finger protein 703)
- PELI2 (pellino E3 ubiquitin protein ligase family member 2)
- PYGL (glycogen phosphorylase L)
- SERPINH1 (serpin family H member 1)
- LPCAT4 (lysophosphatidylcholine acyltransferase 4)
- SAMM50 (SAMM50 sorting and assembly machinery component)
- INTS13 (integrator complex subunit 13)
- NEFL (neurofilament light chain)
- ARHGEF6 (Rac/Cdc42 guanine nucleotide exchange factor 6)

Gene list: PMC2263127-pone.0001816.s001.xls-androgen Down Deprimo-Symbol
Study: PMC2263127
